Organism: Homo sapiens
Source: Enrichr library GeneSigDB
Set type: gene signatures transcribed from tables of published papers
Resource: https://pubmed.ncbi.nlm.nih.gov/22110038/

Genes (36):
- AKIRIN2 (akirin 2)
- ARPC2 (actin related protein 2/3 complex subunit 2)
- BRD8 (bromodomain containing 8)
- C5orf15 (chromosome 5 open reading frame 15)
- CAMLG (calcium modulating ligand)
- CAPZA2 (capping actin protein of muscle Z-line subunit alpha 2)
- CDK2AP1 (cyclin dependent kinase 2 associated protein 1)
- CORO1C (coronin 1C)
- CPEB2 (cytoplasmic polyadenylation element binding protein 2)
- CSNK1A1 (casein kinase 1 alpha 1)
- DELE1 (DAP3 binding cell death enhancer 1)
- EIF2S3 (eukaryotic translation initiation factor 2 subunit gamma)
- EPB41L4A-AS1 (EPB41L4A antisense RNA 1)
- H2AC10P (H2A clustered histone 10, pseudogene)
- H2AC8 (H2A clustered histone 8)
- H2BC12 (H2B clustered histone 12)
- H2BC8 (H2B clustered histone 8)
- H3C4 (H3 clustered histone 4)
- H4C8 (H4 clustered histone 8)
- HARS1 (histidyl-tRNA synthetase 1)
- ITM2A (integral membrane protein 2A)
- L3MBTL4 (L3MBTL histone methyl-lysine binding protein 4)
- LETMD1 (LETM1 domain containing 1)
- LPP (LIM domain containing preferred translocation partner in lipoma)
- MYL6 (myosin light chain 6)
- NOA1 (nitric oxide associated 1)
- OGT (O-linked N-acetylglucosamine (GlcNAc) transferase)
- PMPCB (peptidase, mitochondrial processing subunit beta)
- PPARGC1B (PPARG coactivator 1 beta)
- QTMAN (queuosine-tRNA mannosyltransferase)
- RBM22 (RNA binding motif protein 22)
- RP11-156G14.4
- SH3BGRL (SH3 domain binding glutamate rich protein like)
- TRAK1 (trafficking kinesin protein 1)
- TXNDC15 (thioredoxin domain containing 15)
- UBXN1 (UBX domain protein 1)

Set: 16527891-Table3
Study: PMID:16527891
